Cells - EBV-transformed Lymphocytes Male 40-49
Homo sapiens, Enrichr library GTEx Tissues V8 2023

Set type: genes expressed above or below average in a tissue or tissue sample
Resource: https://gtexportal.org/home/

Up-regulated or higher (100):
- ANGPTL6 (angiopoietin like 6)
- AP1S3 (adaptor related protein complex 1 subunit sigma 3)
- APOBEC3G (apolipoprotein B mRNA editing enzyme catalytic subunit 3G)
- APOBEC3H (apolipoprotein B mRNA editing enzyme catalytic subunit 3H)
- ATAD5 (ATPase family AAA domain containing 5)
- B3GNT2 (UDP-GlcNAc:betaGal beta-1,3-N-acetylglucosaminyltransferase 2)
- BATF (basic leucine zipper ATF-like transcription factor)
- BFSP2 (beaded filament structural protein 2)
- BLNK (B cell linker)
- BTK (Bruton tyrosine kinase)
- BTLA (B and T lymphocyte associated)
- CCL3L3 (C-C motif chemokine ligand 3 like 3)
- CCNI2 (cyclin I family member 2)
- CCR6 (C-C motif chemokine receptor 6)
- CD226 (CD226 molecule)
- CD27 (CD27 molecule)
- CD40 (CD40 molecule)
- CD48 (CD48 molecule)
- CD70 (CD70 molecule)
- CD79A (CD79a molecule)
- CD80 (CD80 molecule)
- CLEC17A (C-type lectin domain containing 17A)
- E2F7 (E2F transcription factor 7)
- EBI3 (Epstein-Barr virus induced 3)
- EDEM1 (ER degradation enhancing alpha-mannosidase like protein 1)
- EIF2AK2 (eukaryotic translation initiation factor 2 alpha kinase 2)
- FCER2 (Fc epsilon receptor II)
- FCRLA (Fc receptor like A)
- GCSAM (germinal center associated signaling and motility)
- GNGT2 (G protein subunit gamma transducin 2)
- GPR15 (G protein-coupled receptor 15)
- GPR55 (G protein-coupled receptor 55)
- HLA-DQA1 (major histocompatibility complex, class II, DQ alpha 1)
- HVCN1 (hydrogen voltage gated channel 1)
- IFI44L (interferon induced protein 44 like)
- IFIH1 (interferon induced with helicase C domain 1)
- IKZF2 (IKAROS family zinc finger 2)
- IKZF3 (IKAROS family zinc finger 3)
- IL21R (interleukin 21 receptor)
- IL4I1 (interleukin 4 induced 1)
- IRF4 (interferon regulatory factor 4)
- IRF5 (interferon regulatory factor 5)
- ITGA4 (integrin subunit alpha 4)
- LPXN (leupaxin)
- LTA (lymphotoxin alpha)
- LY75 (lymphocyte antigen 75)
- MAP4K1 (mitogen-activated protein kinase kinase kinase kinase 1)
- MCM2 (minichromosome maintenance complex component 2)
- MCOLN2 (mucolipin TRP cation channel 2)
- MS4A1 (membrane spanning 4-domains A1)
- MX1 (MX dynamin like GTPase 1)
- MYL12BP2 (MYL12B pseudogene 2)
- NEUROG2 (neurogenin 2)
- NFKBIE (NFKB inhibitor epsilon)
- NT5C3A (5'-nucleotidase, cytosolic IIIA)
- NUP210 (nucleoporin 210)
- OAS2 (2'-5'-oligoadenylate synthetase 2)
- OAS3 (2'-5'-oligoadenylate synthetase 3)
- P2RY10 (P2Y receptor family member 10)
- PAX5 (paired box 5)
- PI4K2B (phosphatidylinositol 4-kinase type 2 beta)
- PIK3R6 (phosphoinositide-3-kinase regulatory subunit 6)
- PLCG2 (phospholipase C gamma 2)
- PMAIP1 (phorbol-12-myristate-13-acetate-induced protein 1)
- PNOC (prepronociceptin)
- POU2AF1 (POU class 2 homeobox associating factor 1)
- POU2F2 (POU class 2 homeobox 2)
- PTPN22 (protein tyrosine phosphatase non-receptor type 22)
- RAD54B (RAD54 homolog B)
- RUMY2 (RUMY family member 2)
- RUMY4 (RUMY family member 4)
- SCIMP (SLP adaptor and CSK interacting membrane protein)
- SEMA7A (semaphorin 7A (JohnMiltonHagen blood group))
- SIT1 (signaling threshold regulating transmembrane adaptor 1)
- SLAMF1 (signaling lymphocytic activation molecule family member 1)
- SLAMF6 (SLAM family member 6)
- SLAMF7 (SLAM family member 7)
- SNX25 (sorting nexin 25)
- SPN (sialophorin)
- STAP1 (signal transducing adaptor family member 1)
- STAT1 (signal transducer and activator of transcription 1)
- TCL1A (TCL1 family AKT coactivator A)
- TEC (tec protein tyrosine kinase)
- TIFA (TRAF interacting protein with forkhead associated domain)
- TLR10 (toll like receptor 10)
- TLR7 (toll like receptor 7)
- TMSB15B (thymosin beta 15B)
- TNF (tumor necrosis factor)
- TNFRSF13B (TNF receptor superfamily member 13B)
- TNFRSF17 (TNF receptor superfamily member 17)
- TNFRSF8 (TNF receptor superfamily member 8)
- TNFSF11 (TNF superfamily member 11)
- TNFSF9 (TNF superfamily member 9)
- TTF2 (transcription termination factor 2)
- USP18 (ubiquitin specific peptidase 18)
- WDFY4 (WDFY family member 4)
- WNT10A (Wnt family member 10A)
- ZC3H12D (zinc finger CCCH-type containing 12D)
- ZFAT (zinc finger and AT-hook domain containing)
- ZNF318 (zinc finger protein 318)
